# FADU

Organism: Homo sapiens
Source: Harmonizome dataset COSMIC Cell Line Gene CNV Profiles
Set type: cell line
Association: gene-cell line associations by copy number variation of gene across cell lines
Measurement: copy number variation by microarray

Cell line derived from squamous cell carcinoma of the hypopharynx. (Experimental Factor Ontology, EFO_0002178)

High copy number (21):
OR4F15, OR4F6, TARS3, TM2D3, MRGPRF, SHANK2-AS3, MIR3664, TPCN2, FADD, MIR548K, MYEOV, PPFIA1, FGF3, ANO1, CTTN, FGF4, CCND1, FGF19, LTO1, SHANK2-AS1, SHANK2

Low copy number (53):
PSAPL1 TNFRSF10A TNFRSF10A-DT UBQLN2 KLF8 UQCRBP1 FOXR2 FLJ33581 SYNDIG1 MIR5011 LOC643542 DSEL CDH19 CDH7 CCDC102B DOK6 TMX3 NCAM2 HEATR4 LOC254896 TNFRSF10D TNFRSF10C MAPK4 ZXDB MRO
ZXDA FAAH2 DCC USP17L3 ARHGAP6 MAGED4B RRAGB AMELX SPIN2B SPIN2A LINC01630 DEFB109B ACOT1 SPIN3 ME2 SNORA11D MAGED4 MEX3C ELAC1 OR2T34 SPATA31A6 SMAD4 MACROD2 MACROD2-AS1 OR2T11
OR2T10 CNTNAP3B STS
